# retinitis pigmentosa 43

Organism: Mus musculus
Source: Alliance of Genome Resources disease annotations
Evidence codes: IEA electronic annotation

A retinitis pigmentosa that has material basis in mutation in the PDE6A gene on chromosome 5q31-q33.

Associated genes (1):
- Pde6a (phosphodiesterase 6A, cGMP-specific, rod, alpha): implicated via orthology, IEA based on PDE6A (Hsa)

Identifier: DOID:0110379
Synonyms: PDE6A-RELATED CONDITION; PDE6A-RELATED DISORDERS; Rod-cone dysplasia 3; RP43
Parent terms: is a retinitis pigmentosa
